retinitis pigmentosa 28
Rattus norvegicus, Alliance of Genome Resources disease annotations

A retinitis pigmentosa that has material basis in mutation in the FAM161A gene on chromosome 2p15.

Identifier: DOID:0110365
Synonyms: FAM161A-related condition; FAM161A-RELATED DISORDERS; retinitis pigmentosa type 28; RP28
Parent terms: is a autosomal recessive disease; is a retinitis pigmentosa
Evidence codes: IEA electronic annotation

Associated genes (1):
- Fam161a (FAM161 centrosomal protein A): implicated via orthology, IEA based on FAM161A (Hsa), Fam161a (Mmu)
